Organism: Candida parapsilosis CDC317
Source: Gene Ontology annotations
Aspect: molecular function
Evidence codes: IEA electronic annotation

Genes annotated directly (2):
- ACB1 (long-chain fatty acid transporter): enables, IEA
- CPAR2_404880 (uncharacterized protein): enables, IEA

GO term: fatty-acyl-CoA binding
Binding to a fatty-acyl-CoA, any derivative of coenzyme A in which the sulfhydryl group is in thiolester linkage with a fatty acyl group.
Identifier: GO:0000062
Synonyms: fatty-acyl-coenzyme A binding
Parent terms: is a acyl-CoA binding; is a fatty acid derivative binding
